# Cercopithecine betaherpesvirus 5 membrane protein RL11Q (gene: RL11Q)

Organism: Homo sapiens
Source: Enrichr library Virus-Host PPI P-HIPSTer 2020
Set type: human proteins that interact, or are predicted to interact, with a virus or viral protein
Resource: http://phipster.org/

Genes (183):
ADRB2, ALPK2, ALPK3, ANTXRL, ARHGEF4, ARRB2, ATM, ATP1B1, AXL, B2M, BAG3, BRCA1, BTN3A2, BTNL10P, CADM2, CADM4, CD200R1, CD200R1L, CD226, CD274, CD300A, CD300C, CD300E, CD300LD, CD300LG,
CD7, CD79B, CD80, CD83, CD8A, CDK2, CEACAM16, CEACAM19, CEACAM21, CEACAM4, CLMP, CRTAM, CTNNB1, DIAPH1, DSCAM, EGFR, EP300, EPHA7, ESAM, ESPN, EVL, EZR, F11R, FASLG, FCAMR,
FCMR, FCRLA, FLNB, FLT1, FLT4, FMNL1, FN1, GPA33, GRB2, HEPACAM, HHLA2, HLA-A, HLA-B, HLA-C, HLA-DMA, HLA-G, HLA-H, HMCN1, HMCN2, ICOS, ICOSLG, IGSF11, IGSF3, IGSF5, IGSF8,
IGSF9, IL1RAPL1, ILDR1, ITGA4, ITGB4, IZUMO1, JAM2, JAM3, KALRN, KAZALD1, KIR2DL2, KIR2DS1, KIR2DS2, KIR3DS1, KIT, LAIR2, LILRB1, LILRB2, LILRB4, LILRB5, LRRC24, LSAMP, MEX3C, MFAP3, MOG,
MPZ, MPZL2, MPZL3, MSN, MUSK, MXRA8, MYBPC2, MYBPHL, NAF1, NCR1, NCR2, NECTIN3, NECTIN4, NEXN, NPNT, NRG1, NRG2, PCLO, PDCD1LG2, PDE4D, PDGFRL, PFAS, PSG11, PSG2, PSMD1,
PSMD4, R3HDM1, RAD23B, RAPH1, ROR2, SCN2B, SCN4B, SFN, SIGLEC1, SIGLEC15, SIGLEC6, SIGLEC8, SIGLEC9, SIRPB2, SIRPD, SLAMF9, SRC, SRPK2, STAT1, STAT3, SUMO2, TARM1, TIMD4, TMIGD1, TP53,
TRA, TRB, TRBV12-3, TREM2, TREML2, TREML4, TRGV3, TRIB3, TRIM28, TRIM66, TTN, UBC, UBD, UBE2J1, UNC5A, UNC5C, VARS1, VCAM1, VCP, VCPIP1, VSIG1, VSIG2, VSIG8, VSTM2B, VSTM2L,
VSTM4, VSTM5, YWHAB, YWHAE, YWHAG, YWHAH, YWHAQ, YWHAZ
